GO term: olfactory placode formation
Species: Canis lupus familiaris
Database: Gene Ontology annotations
Description: The formation of a thickening of the neural ectoderm in the head region of the vertebrate embryo which develops into the olfactory region of the nasal cavity.
Identifier: GO:0030910
Parent terms: is a ectodermal placode formation; part of nose development; part of olfactory placode morphogenesis
Aspect: biological process
Evidence codes: IEA electronic annotation

Genes annotated directly (1):
- SIX4 (SIX homeobox 4): involved in, IEA
